Relations of Homo sapiens MTREX in MSigDB transcription factor motif sets, through Pathway Commons

MTREX has its expression controlled by DBP; E4F1; FOXA1; NR3C1.